Phenotype: Widened cerebral subarachnoid space
Species: Homo sapiens
Database: Human Phenotype Ontology gene annotations
Description: An increase in size of the anatomic space between the arachnoid membrane and pia mater in the region surrounding the cerebrum.
Identifier: HP:0012766
Parent terms: is a Widened subarachnoid space

Genes with this phenotype in their diseases (19):
- ALG12 (ALG12 alpha-1,6-mannosyltransferase): ALG12-CDG (ORPHA:79324, occasional)
- CHD3 (chromodomain helicase DNA binding protein 3): Snijders Blok-Campeau syndrome (OMIM:618205, 10/30)
- IDH1 (isocitrate dehydrogenase (NADP(+)) 1): Metaphyseal chondromatosis with D-2-hydroxyglutaric aciduria (ORPHA:99646, occasional)
- IFT56 (intraflagellar transport 56): biliary, renal, neurologic, and skeletal syndrome (OMIM:619534, 1/6)
- MT-CO1 (mitochondrially encoded cytochrome c oxidase I): MELAS (ORPHA:550, very frequent)
- MT-CO2 (mitochondrially encoded cytochrome c oxidase II): MELAS (ORPHA:550, very frequent)
- MT-CO3 (mitochondrially encoded cytochrome c oxidase III): MELAS (ORPHA:550, very frequent)
- MT-ND1 (mitochondrially encoded NADH dehydrogenase 1): MELAS (ORPHA:550, very frequent)
- MT-ND4 (mitochondrially encoded NADH dehydrogenase 4): MELAS (ORPHA:550, very frequent)
- MT-ND5 (mitochondrially encoded NADH dehydrogenase 5): MELAS (ORPHA:550, very frequent)
- MT-ND6 (mitochondrially encoded NADH dehydrogenase 6): MELAS (ORPHA:550, very frequent)
- MT-TF (mitochondrially encoded tRNA phenylalanine): MELAS (ORPHA:550, very frequent)
- MT-TH (mitochondrially encoded tRNA histidine): MELAS (ORPHA:550, very frequent)
- MT-TL1 (mitochondrially encoded tRNA leucine 1 (UUA/G)): MELAS (ORPHA:550, very frequent)
- MT-TQ (mitochondrially encoded tRNA glutamine): MELAS (ORPHA:550, very frequent)
- MT-TS1 (mitochondrially encoded tRNA serine 1 (UCN)): MELAS (ORPHA:550, very frequent)
- MT-TS2 (mitochondrially encoded tRNA serine 2 (AGU/C)): MELAS (ORPHA:550, very frequent)
- MT-TW (mitochondrially encoded tRNA tryptophan): MELAS (ORPHA:550, very frequent)
- NARS1 (asparaginyl-tRNA synthetase 1): neurodevelopmental disorder with microcephaly, impaired language, epilepsy, and gait abnormalities (OMIM:619092, 1/8)
